Cul5-RING ubiquitin ligase complex
Homo sapiens, Harmonizome dataset GO Cellular Component Annotations 2023

A ubiquitin ligase complex in which a cullin from the Cul5 subfamily and a RING domain protein form the catalytic core; substrate specificity is conferred by an elongin-BC adaptor and a SOCS/BC box protein. (Gene Ontology, GO_0031466)

Link: http://amigo.geneontology.org/amigo/term/GO:0031466
Set type: cellular component
Association: gene-cellular component associations from curated gene annotations
Measurement: association by literature curation

Genes (9):
- ANKRD9 (ankyrin repeat domain 9)
- PCMTD1 (protein-L-isoaspartate (D-aspartate) O-methyltransferase domain containing 1)
- RNF7 (ring finger protein 7)
- ELOC (elongin C)
- CUL5 (cullin 5)
- RBX1 (ring-box 1)
- KLHDC1 (kelch domain containing 1)
- ELOB (elongin B)
- ASB4 (ankyrin repeat and SOCS box containing 4)
